deadenylation-dependent decapping of nuclear-transcribed mRNA
Pseudomonas aeruginosa PAO1, Gene Ontology annotations

Cleavage of the 5'-cap of a nuclear mRNA triggered by shortening of the poly(A) tail to below a minimum functional length.

Identifier: GO:0000290
Synonyms: deadenylation-dependent decapping of nuclear mRNA; deadenylylation-dependent decapping
Parent terms: is a nuclear-transcribed mRNA catabolic process; is a mRNA methylguanosine-cap decapping; part of nuclear-transcribed mRNA catabolic process, deadenylation-dependent decay
Aspect: biological process
Evidence codes: IBA biological aspect of ancestor

Genes annotated directly (1):
- rppH: involved in, IBA
